GO term: racemase and epimerase activity, acting on amino acids and derivatives
Species: Nakaseomyces glabratus CBS 138
Database: Gene Ontology annotations
Description: Catalysis of a reaction that alters the configuration of one or more chiral centers in an amino acid.
Identifier: GO:0016855
Parent terms: is a racemase and epimerase activity
Child terms with annotated genes: amino-acid racemase activity (1)
Aspect: molecular function
Evidence codes: IEA electronic annotation

Genes annotated directly (1):
- CAGL0D01210g: enables, IEA
